TG(24:0/20:4(8Z,11Z,14Z,17Z)/24:1(15Z))
Homo sapiens, Harmonizome dataset HMDB Metabolites of Enzymes

Link: http://www.hmdb.ca/metabolites/HMDB47613
Set type: metabolite
Association: protein-metabolite associations by manual literature curation
Measurement: association by literature curation

Genes (34):
MOGAT3, LIPG, PLB1, PNLIP, CETP, CD36, LIPC, P4HB, SLC27A1, APOB, CPT1A, LPL, APOA5, MTTP, CEL, APOC3, PNLIPRP2, CES1, PNPLA4, CPT1B, LIPA, APOE, LIPE, CPT2, MOGAT2,
DGAT1, DGAT2, MOGAT1, MGLL, PNPLA3, LIPF, APOA4, PNLIPRP1, APOA1
